5,7-dihydroxy-6-methoxy-2-phenylchromen-4-one
Homo sapiens, Harmonizome dataset CTD Gene-Chemical Interactions

Link: http://ctdbase.org/detail.go?type=chem&acc=C080669
Set type: chemical
Association: gene-chemical associations by manual literature curation
Measurement: association by literature curation

Genes (23):
ABCB1, BCL2, CASP3, CASP8, CASP9, CHEK2, FOS, IL1B, IL6, MAPK1, MAPK3, MMP2, MMP9, NFKBIA, NOS2, PARP1, PRKCD, PTGS2, RELA, STAT1, TIMP2, TNF, TP53
